Set: DNA Damage/Telomere Stress Induced Senescence
Species: Homo sapiens
Database: Harmonizome dataset Reactome Pathways 2014
Link: http://www.reactome.org/PathwayBrowser/#/R-HSA-2559586
Set type: pathway

Genes (58):
- ACD (ACD shelterin complex subunit and telomerase recruitment factor)
- ASF1A (anti-silencing function 1A histone chaperone)
- ATM (ATM serine/threonine kinase)
- CABIN1 (calcineurin binding protein 1)
- CCNA1 (cyclin A1)
- CCNA2 (cyclin A2)
- CCNE1 (cyclin E1)
- CCNE2 (cyclin E2)
- CDK2 (cyclin dependent kinase 2)
- CDKN1A (cyclin dependent kinase inhibitor 1A)
- CDKN1B (cyclin dependent kinase inhibitor 1B)
- EP400 (E1A binding protein p400)
- H1-0 (H1.0 linker histone)
- H1-1 (H1.1 linker histone, cluster member)
- H1-2 (H1.2 linker histone, cluster member)
- H1-3 (H1.3 linker histone, cluster member)
- H1-4 (H1.4 linker histone, cluster member)
- H1-5 (H1.5 linker histone, cluster member)
- H2AB1 (H2A.B variant histone 1)
- H2AC14 (H2A clustered histone 14)
- H2AC18 (H2A clustered histone 18)
- H2AC20 (H2A clustered histone 20)
- H2AC4 (H2A clustered histone 4)
- H2AC6 (H2A clustered histone 6)
- H2AC7 (H2A clustered histone 7)
- H2AX (H2A.X variant histone)
- H2AZ1 (H2A.Z variant histone 1)
- H2BC1 (H2B clustered histone 1)
- H2BC11 (H2B clustered histone 11)
- H2BC12 (H2B clustered histone 12)
- H2BC12L (H2B clustered histone 12 like)
- H2BC13 (H2B clustered histone 13)
- H2BC14 (H2B clustered histone 14)
- H2BC15 (H2B clustered histone 15)
- H2BC17 (H2B clustered histone 17)
- H2BC21 (H2B clustered histone 21)
- H2BC26 (H2B clustered histone 26)
- H2BC3 (H2B clustered histone 3)
- H2BC4 (H2B clustered histone 4)
- H2BC5 (H2B clustered histone 5)
- H2BC9 (H2B clustered histone 9)
- H3-4 (H3.4 histone, cluster member)
- H4C1 (H4 clustered histone 1)
- HIRA (histone cell cycle regulator)
- HMGA1 (high mobility group AT-hook 1)
- HMGA2 (high mobility group AT-hook 2)
- LMNB1 (lamin B1)
- MRE11 (MRE11 double strand break repair nuclease)
- NBN (nibrin)
- POT1 (protection of telomeres 1)
- RAD50 (RAD50 double strand break repair protein)
- RB1 (RB transcriptional corepressor 1)
- TERF1 (telomeric repeat binding factor 1)
- TERF2 (telomeric repeat binding factor 2)
- TERF2IP (TERF2 interacting protein)
- TINF2 (TERF1 interacting nuclear factor 2)
- TP53 (tumor protein p53)
- UBN1 (ubinuclein 1)
